# Dent Disease

Organism: Homo sapiens
Source: Harmonizome dataset DisGeNET Gene-Disease Associations
Set type: disease
Association: gene-disease associations curated from genetic association studies
Measurement: genetic association by data aggregation from genome-wide association and other genetic association studies

A renal tubular transport disease that is characterized by tubular proteinuria, hypercalciuria, calcium nephrolithiasis, nephrocalcinosis and chronic kidney failure and has_material_basis_in X-linked recessive inheritance of mutations in the CLCN5 gene or OCRL1 gene. (Human Disease Ontology, DOID_0050699)

Genes (26):
- ALB (albumin)
- AR (androgen receptor)
- BSND (barttin CLCNK type accessory subunit beta)
- CLC (Charcot-Leyden crystal galectin)
- CLCN4 (Cl-/H+ antiporter 4)
- CLCN5 (Cl-/H+ antiporter 5)
- CLDN16 (claudin 16)
- CLTRN (collectrin, amino acid transport regulator)
- CTSD (cathepsin D)
- CUBN (cubilin)
- DAB2 (DAB adaptor protein 2)
- EXT2 (exostosin glycosyltransferase 2)
- GH1 (growth hormone 1)
- INPP5B (inositol polyphosphate-5-phosphatase B)
- LRP2 (LDL receptor related protein 2)
- NAGLU (N-acetyl-alpha-glucosaminidase)
- NBAS (NBAS subunit of NRZ tethering complex)
- OCRL (OCRL inositol polyphosphate-5-phosphatase)
- PHETA1 (PH domain containing endocytic trafficking adaptor 1)
- PHEX (phosphate regulating endopeptidase X-linked)
- RBP4 (retinol binding protein 4)
- SCN7A (sodium voltage-gated channel alpha subunit 7)
- SHROOM4 (shroom family member 4)
- SLC9A3 (solute carrier family 9 member A3)
- SYP (synaptophysin)
- TFE3 (transcription factor binding to IGHM enhancer 3)

Link: https://www.disgenet.org/browser/0/1/0/C0878681
